Limb-girdle muscular dystrophy due to POMK deficiency ORPHA:445110
Homo sapiens, Enrichr library Orphanet Augmented 2021

Set type: genes associated with a disease
Resource: http://www.orphadata.org/

Genes (101):
- H3C15 (H3 clustered histone 15)
- TMPPE (transmembrane protein with metallophosphoesterase domain)
- ZNF221 (zinc finger protein 221)
- H4C4 (H4 clustered histone 4)
- CEP97 (centrosomal protein 97)
- H3C14 (H3 clustered histone 14)
- H2AC21 (H2A clustered histone 21)
- ZNF543 (zinc finger protein 543)
- KIAA0586 (KIAA0586)
- AC092881
- LIN54 (lin-54 DREAM MuvB core complex component)
- RLIM (ring finger protein, LIM domain interacting)
- H2BC13 (H2B clustered histone 13)
- SBNO1 (strawberry notch homolog 1)
- USP37 (ubiquitin specific peptidase 37)
- ERCC6L2 (ERCC excision repair 6 like 2)
- ZNF490 (zinc finger protein 490)
- GDAP2 (ganglioside induced differentiation associated protein 2)
- H1-4 (H1.4 linker histone, cluster member)
- ZNF573 (zinc finger protein 573)
- BTBD18 (BTB domain containing 18)
- RIF1 (replication timing regulatory factor 1)
- HELZ (helicase with zinc finger)
- ZNF724 (zinc finger protein 724)
- H4C5 (H4 clustered histone 5)
- RIMBP3C (RIMS binding protein 3C)
- ZNF460 (zinc finger protein 460)
- ZNF805 (zinc finger protein 805)
- RBM12B (RNA binding motif protein 12B)
- AQR (aquarius intron-binding spliceosomal factor)
- INTS2 (integrator complex subunit 2)
- TYRO3P (TYRO3P protein tyrosine kinase pseudogene)
- POFUT3 (protein O-fucosyltransferase 3)
- SMG1P3 (SMG1 pseudogene 3)
- ZNF81 (zinc finger protein 81)
- ZNF124 (zinc finger protein 124)
- MFAP3 (microfibril associated protein 3)
- CDKAL1 (CDKAL1 threonylcarbamoyladenosine tRNA methylthiotransferase)
- KLHL11 (kelch like family member 11)
- RBM15 (RNA binding motif protein 15)
- BMS1P2 (BMS1 pseudogene 2)
- ARID2 (AT-rich interaction domain 2)
- RALGAPA1P1 (RALGAPA1 pseudogene 1)
- H4C2 (H4 clustered histone 2)
- NUP155 (nucleoporin 155)
- MGA (MAX dimerization protein MGA)
- BDP1 (BDP1 general transcription factor IIIB subunit)
- ASCC3 (activating signal cointegrator 1 complex subunit 3)
- ZNF484 (zinc finger protein 484)
- ZBED6 (zinc finger BED-type containing 6)
- MPHOSPH9 (M-phase phosphoprotein 9)
- TAF2 (TATA-box binding protein associated factor 2)
- H2AC20 (H2A clustered histone 20)
- ZNF283 (zinc finger protein 283)
- NSFP1 (N-ethylmaleimide-sensitive factor pseudogene 1)
- ZNF280C (zinc finger protein 280C)
- ALG11 (ALG11 alpha-1,2-mannosyltransferase)
- SRFBP1 (serum response factor binding protein 1)
- ZNF407 (zinc finger protein 407)
- CEP295 (centrosomal protein 295)
- CEP192 (centrosomal protein 192)
- H4C16 (H4 histone 16)
- PRR14L (proline rich 14 like)
- H2AC12 (H2A clustered histone 12)
- GSTCD (glutathione S-transferase C-terminal domain containing)
- PARGP1 (PARG pseudogene 1)
- H3C2 (H3 clustered histone 2)
- ZNF417 (zinc finger protein 417)
- PRKDC (protein kinase, DNA-activated, catalytic subunit)
- BIRC6 (baculoviral IAP repeat containing 6)
- ZRANB3 (zinc finger RANBP2-type containing 3)
- MMS22L (MMS22 like, DNA repair protein)
- ANKRD36C (ankyrin repeat domain 36C)
- ZNF714 (zinc finger protein 714)
- TAS2R30 (taste 2 receptor member 30)
- RNF169 (ring finger protein 169)
- B3GALNT2 (beta-1,3-N-acetylgalactosaminyltransferase 2)
- SMG1P1 (SMG1 pseudogene 1)
- GNL3L (G protein nucleolar 3 like)
- KRT18P31 (keratin 18 pseudogene 31)
- ALMS1 (ALMS1 centrosome and basal body associated protein)
- ZNF850 (zinc finger protein 850)
- ZNF451 (zinc finger protein 451)
- AL109923
- H4C1 (H4 clustered histone 1)
- POMK (protein O-mannose kinase)
- ERCC4 (ERCC excision repair 4, endonuclease catalytic subunit)
- NOL9 (nucleolar protein 9)
- GAPVD1 (GTPase activating protein and VPS9 domains 1)
- H2BC15 (H2B clustered histone 15)
- FANCM (FA complementation group M)
- SMG1P6 (SMG1 pseudogene 6)
- AC096949
- ZNF699 (zinc finger protein 699)
- SHPRH (SNF2 histone linker PHD RING helicase)
- H2AC4 (H2A clustered histone 4)
- ZNF236 (zinc finger protein 236)
- AFG2A (AAA ATPase AFG2A)
- SLC60A2 (solute carrier family 60 member 2)
- ZNF557 (zinc finger protein 557)
- ZNF852 (zinc finger protein 852)
